Relations of Homo sapiens FAM3D in MSigDB transcription factor motif sets, through Pathway Commons

FAM3D has its expression controlled by ELF1; SPI1.